# sterol desaturase activity

Organism: Homo sapiens
Source: Gene Ontology annotations
Aspect: molecular function
Evidence codes: IEA electronic annotation

Catalysis of the introduction of a double bond into a sterol molecule.

Genes annotated directly (1):
- SC5D (sterol-C5-desaturase): enables, IEA

Further genes annotated to more specific terms (1):
FADS1

Identifier: GO:0070704
Parent terms: is a oxidoreductase activity, acting on paired donors, with oxidation of a pair of donors resulting in the reduction of molecular oxygen to two molecules of water
Child terms with annotated genes: C-5 sterol desaturase activity (2); delta7-sterol 5(6)-desaturase activity (1)
